# RADICICOL

Organism: Homo sapiens
Source: Probes & Drugs

Targets (10):
- PDK2 (pyruvate dehydrogenase kinase 2): biochemical pActivity 4.42
- FTO (FTO alpha-ketoglutarate dependent dioxygenase): biochemical pActivity 4.79
- HSC82: biochemical pActivity 6.7
- SRC (SRC proto-oncogene, non-receptor tyrosine kinase): cellular pActivity 6.75
- HSP82: biochemical pActivity 7.72
- HSP90AB1 (heat shock protein 90 alpha family class B member 1): biochemical pActivity 7.72
- HSP90AA1 (heat shock protein 90 alpha family class A member 1): inhibitor; biochemical pActivity 8.09
- PTGS2 (prostaglandin-endoperoxide synthase 2): biochemical pActivity 7.57
- ACLY (ATP citrate lyase): biochemical pActivity 4.89
- CBR1 (carbonyl reductase 1): biochemical pActivity 5.88
